Organism: Homo sapiens
Source: LncTarD

Positively regulated targets (2):
- ITGA6 (integrin subunit alpha 6): Triple-negative breast cancer, transcriptional regulation, tumor growth(+);cell survival(+); PMID 33380467
- PDPK1 (3-phosphoinositide dependent protein kinase 1): Triple-negative breast cancer, transcriptional regulation, tumor growth(+);cell survival(+); PMID 33380467

Regulator (lncRNA or gene): LncIHAT
